# Lobar Holoprosencephaly

Organism: Homo sapiens
Source: Enrichr library DisGeNET
Set type: genes associated with a disease
Resource: https://www.disgenet.org

Genes (31):
B9D1, B9D2, CC2D2A, CDON, CEP290, CRIPTO, CSPP1, DISP1, DLL1, FGF8, FGFR1, FOXH1, GAS1, GLI2, MKS1, NODAL, PTCH1, RPGRIP1, RPGRIP1L, SHH, SIX3, STIL, TCTN2, TGIF1, TMEM107,
TMEM216, TMEM231, TMEM67, TWSG1, WDPCP, ZIC2
